Organism: Homo sapiens
Source: Gene Ontology annotations
Aspect: biological process
Evidence codes: IBA biological aspect of ancestor; IDA direct assay; IEA electronic annotation; ISS sequence or structural similarity

Genes annotated directly (4):
- LRP4 (LDL receptor related protein 4): involved in, ISS; IEA
- NLGN2 (neuroligin 2): involved in, ISS; IEA
- NLGN3 (neuroligin 3): involved in, ISS; IBA
- NLGN4X (neuroligin 4 X-linked): involved in, IDA PMID:19726642

Genes annotated directly: involved in, ISS (5):
NRXN1 PTPRD NLGN1 IL1RAPL1 PTEN

GO term: presynaptic membrane assembly
The aggregation, arrangement and bonding together of a set of components to form a presynaptic membrane, including any proteins associated with the membrane, but excluding other cellular components. A presynaptic membrane is a specialized area of membrane of the axon terminal that faces the plasma membrane of the neuron or muscle fiber with which the axon terminal establishes a synaptic junction.
Identifier: GO:0097105
Synonyms: pre-synaptic membrane assembly
Parent terms: is a membrane assembly; is a presynaptic membrane organization; part of presynapse assembly
Child terms with annotated genes: neurexin clustering involved in presynaptic membrane assembly (1)
